PMC6799833 F4
Homo sapiens, Enrichr library PFOCR Pathways 2023

Study: PMC6799833
Set type: genes read from a pathway figure of a published paper
Resource: https://pfocr.wikipathways.org/

Genes (16):
- AMBRA1 (autophagy and beclin 1 regulator 1)
- ATG12 (autophagy related 12)
- ATG13 (autophagy related 13)
- ATG14 (autophagy related 14)
- ATG16L1 (autophagy related 16 like 1)
- ATG3 (autophagy related 3)
- ATG5 (autophagy related 5)
- ATG7 (autophagy related 7)
- BRAF (B-Raf proto-oncogene, serine/threonine kinase)
- MTOR (mechanistic target of rapamycin kinase)
- RHEB (Ras homolog, mTORC1 binding)
- TSC1 (TSC complex subunit 1)
- TSC2 (TSC complex subunit 2)
- ULK1 (unc-51 like autophagy activating kinase 1)
- UVRAG (UV radiation resistance associated)
- VMP1 (vacuole membrane protein 1)
